Ro-32-0557
Homo sapiens, Probes & Drugs

Targets (96):
- AAK1 (AP2 associated kinase 1): inhibitor; biochemical pActivity 6.4
- ABL1 (ABL proto-oncogene 1, non-receptor tyrosine kinase): inhibitor; biochemical pActivity 7.03
- ABL2 (ABL proto-oncogene 2, non-receptor tyrosine kinase): inhibitor; biochemical pActivity 8.25
- ATM (ATM serine/threonine kinase): inhibitor; biochemical pActivity 7.53
- ATR (ATR checkpoint kinase): inhibitor; biochemical pActivity 6.36
- AURKA (aurora kinase A): inhibitor; biochemical pActivity 6.43
- AURKB (aurora kinase B): inhibitor; biochemical pActivity 6.35
- AXL (AXL receptor tyrosine kinase): inhibitor; biochemical pActivity 5.87
- BCR (BCR activator of RhoGEF and GTPase): inhibitor; biochemical pActivity 7.24
- BMP2K (BMP2 inducible kinase): inhibitor; biochemical pActivity 6.03
- BTK (Bruton tyrosine kinase): inhibitor; biochemical pActivity 7.06
- CAMKK2 (calcium/calmodulin dependent protein kinase kinase 2): inhibitor; biochemical pActivity 5.85
- CDK10 (cyclin dependent kinase 10): inhibitor; biochemical pActivity 5.92
- CDK7 (cyclin dependent kinase 7): inhibitor; biochemical pActivity 6.86
- CHEK1 (checkpoint kinase 1): inhibitor; biochemical pActivity 5.89
- CLK1 (CDC like kinase 1): inhibitor; biochemical pActivity 6.79
- CLK4 (CDC like kinase 4): inhibitor; biochemical pActivity 6.3
- CSK (C-terminal Src kinase): inhibitor; biochemical pActivity 6.26
- CSNK2A1 (casein kinase 2 alpha 1): inhibitor; biochemical pActivity 6.08
- CSNK2A2 (casein kinase 2 alpha 2): inhibitor; biochemical pActivity 6.11
- CSNK2A3 (casein kinase 2 alpha 3): inhibitor; biochemical pActivity 6.08
- DDR1 (discoidin domain receptor tyrosine kinase 1): inhibitor; biochemical pActivity 5.82
- EPHA1 (EPH receptor A1): inhibitor; biochemical pActivity 6.43
- EPHA2 (EPH receptor A2): inhibitor; biochemical pActivity 7.22
- EPHA4 (EPH receptor A4): inhibitor; biochemical pActivity 6.49
- EPHA5 (EPH receptor A5): inhibitor; biochemical pActivity 6.68
- EPHB1 (EPH receptor B1): inhibitor; biochemical pActivity 7.98
- EPHB2 (EPH receptor B2): inhibitor; biochemical pActivity 7.28
- EPHB3 (EPH receptor B3): inhibitor; biochemical pActivity 5.99
- EPHB4 (EPH receptor B4): inhibitor; biochemical pActivity 7.8
- EPHB6 (EPH receptor B6): inhibitor; biochemical pActivity 5.71
- ERCC2 (ERCC excision repair 2, TFIIH core complex helicase subunit): inhibitor; biochemical pActivity 6.91
- FER (FER tyrosine kinase): inhibitor; biochemical pActivity 7.02
- FLT4 (fms related receptor tyrosine kinase 4): inhibitor; biochemical pActivity 6.06
- FRK (fyn related Src family tyrosine kinase): inhibitor; biochemical pActivity 6.54
- FYN (FYN proto-oncogene, Src family tyrosine kinase): inhibitor; biochemical pActivity 6.68
- GAK (cyclin G associated kinase): inhibitor; biochemical pActivity 6.73
- GSK3A (glycogen synthase kinase 3 alpha): inhibitor; biochemical pActivity 7.14
- GSK3B (glycogen synthase kinase 3 beta): inhibitor; biochemical pActivity 7.34
- HCK (HCK proto-oncogene, Src family tyrosine kinase): inhibitor; biochemical pActivity 6.5
- ILK (integrin linked kinase): inhibitor; biochemical pActivity 5.63
- LATS1 (large tumor suppressor kinase 1): inhibitor; biochemical pActivity 5.75
- LCK (LCK proto-oncogene, Src family tyrosine kinase): inhibitor; biochemical pActivity 6.87
- LYN (LYN proto-oncogene, Src family tyrosine kinase): inhibitor; biochemical pActivity 6.8
- MARK4 (microtubule affinity regulating kinase 4): inhibitor; biochemical pActivity 5.92
- MTOR (mechanistic target of rapamycin kinase): inhibitor; biochemical pActivity 6.73
- NUAK1 (NUAK family kinase 1): inhibitor
- NUAK2 (NUAK family kinase 2): inhibitor; biochemical pActivity 6.07
- PAK4 (p21 (RAC1) activated kinase 4): inhibitor; biochemical pActivity 6.25
- PAK6 (p21 (RAC1) activated kinase 6): inhibitor; biochemical pActivity 6.96
- PHKA1 (phosphorylase kinase regulatory subunit alpha 1): biochemical pActivity 5.6
- PHKA2 (phosphorylase kinase regulatory subunit alpha 2): biochemical pActivity 5.6
- PHKB (phosphorylase kinase regulatory subunit beta): biochemical pActivity 5.6
- PHKG1 (phosphorylase kinase catalytic subunit gamma 1): biochemical pActivity 5.6
- PHKG2 (phosphorylase kinase catalytic subunit gamma 2): inhibitor; biochemical pActivity 5.66
- PIK3CG (phosphatidylinositol-4,5-bisphosphate 3-kinase catalytic subunit gamma): inhibitor; biochemical pActivity 5.85
- PKN1 (protein kinase N1): inhibitor; biochemical pActivity 5.65
- PKN3 (protein kinase N3): inhibitor; biochemical pActivity 5.82
- PLK4 (polo like kinase 4): inhibitor; biochemical pActivity 6.3
- PRKAA1 (protein kinase AMP-activated catalytic subunit alpha 1): inhibitor; biochemical pActivity 6.61
- PRKAA2 (protein kinase AMP-activated catalytic subunit alpha 2): inhibitor; biochemical pActivity 6.35
- PRKACA (protein kinase cAMP-activated catalytic subunit alpha): biochemical pActivity 5.4
- PRKACB (protein kinase cAMP-activated catalytic subunit beta): biochemical pActivity 5.4
- PRKACG (protein kinase cAMP-activated catalytic subunit gamma): biochemical pActivity 5.4
- PRKAG1 (protein kinase AMP-activated non-catalytic subunit gamma 1): inhibitor; biochemical pActivity 6.45
- PRKCA (protein kinase C alpha): biochemical pActivity 8.2
- PRKCB (protein kinase C beta): biochemical pActivity 8.2
- PRKCD (protein kinase C delta): biochemical pActivity 8.2
- PRKCE (protein kinase C epsilon): biochemical pActivity 8.2
- PRKCG (protein kinase C gamma): biochemical pActivity 8.2
- PRKCH (protein kinase C eta): biochemical pActivity 8.2
- PRKCI (protein kinase C iota): biochemical pActivity 8.2
- PRKCQ (protein kinase C theta): biochemical pActivity 8.2
- PRKCZ (protein kinase C zeta): biochemical pActivity 8.2
- PRKD1 (protein kinase D1): biochemical pActivity 8.2
- PRKD3 (protein kinase D3): biochemical pActivity 8.2
- PRKDC (protein kinase, DNA-activated, catalytic subunit): inhibitor; biochemical pActivity 6.07
- PRKX (protein kinase cAMP-dependent X-linked catalytic subunit): inhibitor; biochemical pActivity 6.03
- PTK2 (protein tyrosine kinase 2): inhibitor; biochemical pActivity 6.89
- PTK2B (protein tyrosine kinase 2 beta): inhibitor; biochemical pActivity 6.71
- PTK6 (protein tyrosine kinase 6): inhibitor; biochemical pActivity 6.01
- RET (ret proto-oncogene): inhibitor; biochemical pActivity 6.43
- RIPK2 (receptor interacting serine/threonine kinase 2): inhibitor; biochemical pActivity 6.39
- RPS6KA3 (ribosomal protein S6 kinase A3): inhibitor; biochemical pActivity 5.68
- RPS6KA4 (ribosomal protein S6 kinase A4): inhibitor; biochemical pActivity 5.79
- RPS6KA6 (ribosomal protein S6 kinase A6): inhibitor; biochemical pActivity 6.54
- RPS6KB1 (ribosomal protein S6 kinase B1): inhibitor; biochemical pActivity 7.02
- SIK2 (salt inducible kinase 2): inhibitor; biochemical pActivity 6.64
- SRC (SRC proto-oncogene, non-receptor tyrosine kinase): inhibitor; biochemical pActivity 6.92
- STK10 (serine/threonine kinase 10): inhibitor; biochemical pActivity 5.7
- TAOK1 (TAO kinase 1): inhibitor; biochemical pActivity 5.87
- TEC (tec protein tyrosine kinase): inhibitor; biochemical pActivity 5.92
- TNK1 (tyrosine kinase non receptor 1): inhibitor; biochemical pActivity 8.03
- TNK2 (tyrosine kinase non receptor 2): inhibitor; biochemical pActivity 7.07
- ULK1 (unc-51 like autophagy activating kinase 1): inhibitor; biochemical pActivity 6.11
- YES1 (YES proto-oncogene 1, Src family tyrosine kinase): inhibitor; biochemical pActivity 7.01
